Gene set: intracellular organelle (part 3 of 4)
Species: Homo sapiens
Database: Harmonizome dataset LOCATE Predicted Protein Localization Annotations
Description: Organized structure of distinctive morphology and function, occurring within the cell. Includes the nucleus, mitochondria, plastids, vacuoles, vesicles, ribosomes and the cytoskeleton. Excludes the plasma membrane. (Gene Ontology, GO_0043229)
Link: http://locate.imb.uq.edu.au/searchpages/HumanGO:0043229.shtml
Set type: cellular component
Association: protein-cellular component associations by sequence similarity to localization sequences
Measurement: association by computational motif search

Genes, continued:
MRPS26, SPG7, DEF8, ERAP1, SACK1H, NBPF1, ELP4, PAGE3, FOXE3, SPHK1, ASCL4, ICE1, AP3S1, DKKL1, RNF122, ELMO2, CCM2, NUMB, RFX2, C17orf67, TOGARAM1, GTSE1, RAPGEF1, CNPY3, COG3,
COL6A6, CFAP92, FCRLB, MAD2L2, METTL26, RTCA, EOGT, RBM24, F8, CTDSP2, LINC00527, LOC645086, E2F3, IQCF3, CDKN3, HSD17B2, SCAPER, HPSE2, SLITRK6, CALHM3, LMBRD2, ANXA1, MED13L, INTS7, CAPNS1,
CABP2, SCCPDH, SLIT3, LOC653631, IST1, PLCE1, EDC4, SHANK2, PODNL1, FLJ46875, SBF2-AS1, NHSL1-AS1, NMRK2, NCBP3, SPAG11A, FYB2, FAR1, HOXB7, GIGYF1, PCDHGC4, KATNA1, SMIM23, MECR, RAB11FIP3, RPL41,
IL11RA, MFN1, PI4KB, PRAMEF15, MRM3, PHF10, SNRPF, CDRT15, DPY19L4, CLRN1, MZT1, RSRP1, C5orf46, HGSNAT, RPL4, FAM174C, PDGFRB, SLC25A52, RNF223, IFFO2, PIK3CG, RPS26P11, SLC25A17, PIGB, NICN1,
LVRN, ANP32E, LOC647481, MUC7, CALHM2, H3Y1, CDH23, MDH1, VCF1, GHR, HECTD2, PHKA1, MARCKS, ABCB6, ACTA2, MCAT, PSMB11, ANKRD60, DHX15, RPL4P5, HDAC7, LHX4, GATB, LRFN4, DEPP1,
NRCAM, CEPT1, FAM228A, IFT140, SEC11C, NEDD4L, RPRD1B, LMLN, REEP4, ETV6, CX3CR1, MTHFD2, LYRM4, KRT16, MID1IP1, SLC41A2, LYG1, C2orf68, CNN3, PABIR3, ECD, SLFNL1, IL1R2, COL17A1, NUP62,
MAGEB6B, HERPUD1, MICOS10, HACL1, LOC645852, SLC26A6, ITIH5, LOC285095, RNASEL, CIRBP, CMYA5, HNRNPA1P20, CHST6, PRICKLE2, KTI12, MARCHF6, RNPS1P1, GABRQ, DCK, ANKRD31, NUP210P1, MATN3, CHST12, SLC39A13, SLC45A4,
NDRG4, GPS1, PPARG, LOC648987, KRT23, MDC1, COX4I1P1, ARAFP2, CDC25B, MCM5, PPM1D, CCNDBP1, DTD1, FAAP20, PIK3R5, QRFPR, DMP1, BCOR, COPS8, NT5E, MRPL17, LOC440434, PKD2L2, MX2, SNHG32,
COL20A1, BATF2, MVD, BRME1, CASQ1, SENP7, PRODH, MAP7D3, CHAC1, LOC643373, RIPK4, LPP, PPIF, PSMB4, WDCP, NOXO1, RNF17, MTMR14, DDX3X, RNF135, CWC27, C1orf141, RAB39B, ARID5B, BCL2L2,
ACTR3B, GPR179, ELF3, HSDL1, CHID1, THAP12, AHRR, RSAD2, DYRK2, CPXM1, RBM45, HNRNPA3P1, DENND2D, REDIC1, IHH, PECAM1, METTL23, ATP2A2, NLGN4X, EGLN2, PRDM8, SPATA31D5P, RAVER2, PIM3, RBM43,
RABGAP1, OAZ1, ABHD17A, NEU2, EZH2, SACK1E, EHD4, LARP4B, GEMIN5, DCP2, POU2AF2, ARHGAP26, DHRS7C, DDX6, RPS2P40, H2BC11, RNASEK, MYL1, SLTM, MATCAP1, PIGT, KATNB1, ELL3, BARX2, CSRP3,
SLC30A9, ATXN1, DERL1, MRPL24, MADD, LRCH2, SLC37A4, GAGE3, EEF1DP1, OVOL2, HOXB4, FOXK2, RNF125, NAP1L4, NT5M, C20orf141, GNAT2, ALPL, ARMC5, APOA5, IL2RB, PBDC1, PPIL6, LSM7, CHTF18,
S1PR3, FANCL, DYDC1, CWH43, NR4A1, GLMP, GET3, ACACA, PIK3R6, SLC9C1, UQCC4, LCN1P2, MKRN4P, NET1, RPH3A, GNAT1, NANP, PACS2, ATP5F1C, PPT2, SPANXD, PPP1R2P1, H2BC1, PARP16, FAM184B,
RGS12, OVCH2, EXOSC8, BCL2L12, DAPL1, IFI27, FN1, LTK, CDK12, ACP5, DLEU2L, ATXN7L3, PABPN1, NF2, ARMC10P1, FAM74A1, MCRIP2, MYH16, DNAJC22, NUDT9, ANKIB1, COL12A1, NCOR1P2, PRSS27, INPP5F,
CLCA1, ALG8, MRTFB, RBM33, CCZ1B, GTF3C4, POP7, SCGB2B2, ACSM5, NME6, KMT2A, PTPRR, RAB39A, LDHAL6B, N4BP2, SPMIP3, MICAL1, ACO2, ACCS, NSL1, CFAP126, MRPL11, EHHADH, FOXP4, SLC35A4,
LIMA1, CACNA2D3, GNL3, FGFR4, MIPEPP3, LINC00467, SPACA7, EPS15, PSMD2, RACK1, LHX1, COQ3, ERI2, RPL36AP46, LRCH3, IL15RA, GTF2A1, COL15A1, HLA-F, FCER1A, LCN6, GDI2, GPATCH4, ERN2, GNA14,
RTN4IP1, NEUROG3, MRPS25, KHDRBS3, SH2D4A, KLHL13, H2BC17, PTPRS, MIR663AHG, MRPL12, RPL23A, MAST1, PARK7, CHST7, KLF7, GRB7, GSK3B, NMNAT3, DHRSX, LDB1, SLC35A5, ENTPD2, PITRM1, GAS1, GTPBP4,
CFAP52, CHCHD7, GBA1, PLEKHG4B, NYAP2, LACTB, CRYGS, AASDHPPT, CHMP4B, ACBD4, HOXB6, EDF1, LOC441268, DNAH5, ARL13A, DIRC1, GAGE12G, MYLK, DLGAP3, LCN1, DUX4L8, LOC200726, PARM1, MCCC2, CDKL1,
OOEP, DNAJB1, NFKBIE, C19orf18, ANKRD40, GNG5, KRT18P51, IFI6, GAK, IBTK, ERN1, MTRF1L, DNASE1, HDGFL2, CHST5, HMX2, CHMP5, HS3ST2, MYL5, B4GALT3, COX7B, PIGV, CYP2R1, CLIP2, SLC35B4,
PCBD2, ARMH4, RCAN3, NDNF, FAM171A2, CACNA1I, CAPSL, CEP170P1, CLASP2, APOM, RCN1, C2CD4C, LINC02908, RFK, EXT1, UTP25, RPA3, PNMA8A, PTGS2, EIF3FP3, LOC441155, SCN2B, DOK2, ALX4, PCP4,
PPP1R9A, BLOC1S6, ENTPD7, CCDC174, CTSB, ARL6IP1P2, GAL3ST3, CIAO2A, CNTROB, GLIPR1L2, NUDT10, EXOSC10, A2ML1, LOC642643, NHP2, DNAAF8, MUM1, SP110, NUDT22, LRRC7, CRY1, AFMID, LOC442064, NDUFAF6, KCTD12,
RBM17, RWDD4, BRD10, LATS1, PDZRN3, P4HA3, C9orf43, CYP19A1, PRR5L, ASMTL, SDR39U1, KRT1, KIF7, SOX2, GK3, GRIPAP1, RGS17, GGT4P, PEX10, AMPD1, RFNG, ATF7IP2, FAF2, PALM2AKAP2, NAB1,
SMIM26, PSRC1, LINC02145, LOC644838, SPATC1, CD200, MSRB3, ENDOG, PPME1, RBM5, SPDYE9, PRR18, PAPOLG, DACH1, ATP5IF1, GATA3, GBGT1, MRPL44, FAM131B, PAK3, C1orf87, CD84, EXO1, PGPEP1L, PAICS,
DAZ2, HEATR3, PNLIPRP2, CCND3, CARMIL3, NFE2L2, GUF1, COG1, LINC03041, RPL32, FBXO27, PKP2, FGFR1OP2, GSG1, DEUP1, CYSRT1, CNGB1, APOA4, NIBAN2, ABCD1P5, RPL12P1, RBPMS2, ACAN, CICP26, LOC93432,
KCNT2, NUP160, CETP, SMAD6, CDHR2, RNASE9, SKA2P1, CCT8, MKRN3, CCAR2, DPEP2, PP2D1, PSME1, SFXN5, DACT3, FAM161B, RNF26, DYRK3, BPIFB1, ALDOB, LOC645553, SLC25A37, POM121L2, LINC00469, LINC00520,
IDH3B, HCCS, CCDC186, PRDM2, MAPKAPK2, ARL3, HAAO, LINC03042, PPP1R16A, IFIT1, PLD2, CASP8, POLH, AKNA, MTCH1, COPRS, CRMA, PDGFRA, RASSF2, BCCIP, SNX3, IPO4, FANCF, MMP1, ARRB2,
HOXD10, SNRPEP2, SERPINE1, PEX11G, DCLRE1C, RABL3, AMER3, NBPF3, EEF1AKMT3, ERP27, PACS1, KLHL32, HOGA1, C14orf180, HLA-DRB1, ACOT9, OCEL1, PCDH7, RIBC2, FUT3, RPL23AP82, PAK6-AS1, LHCGR, FNIP1, DNAH6,
ELF5, ACTBL2, RCN3, MAP6D1, RIPK1, PDHA2, PTPMT1, AP1B1, REX1BD, SASH1, BTN2A3P, HLA-DPA1, GRIP2, TENT5A, MEAF6, RAD17, PHC2, HS6ST1, ISCA1, LTA, ANKZF1, HAUS2, CPLX2, PCYOX1, GSTM3,
LOC645263, MB21D2, PI4KA, AXIN2, ECT2L, CEBPD, ALKBH4, MRM1, DSEL, MAFF, CKAP2, NAGK, SCEL, RRP1, CARD19, NECTIN4, DMC1, PFDN4, GTF3C5, GNGT1, BTNL9, HHIP-AS1, INPP4A, PRAMEF6, SERTAD4-AS1,
HRES1, FAM13C, LOC441204, NFATC1, ALPK3, PLEKHB2, RPSAP48, MARS1, DENND2C, FDX1, MSI1, QRFP, SMIM45, CDH24, PRKN, SERINC4, FOXF2, CD177P1, FNBP1L, ILF3, MLLT10, RILPL2, DIPK2A, SIRT3, SAGE1,
LPIN2, GIMAP4, KRABD3, FXYD5, LCN12, C11orf86, ECM1, GREB1L, CCL21, SNRNP27, CD28, CYB5D1, SLC17A1, MYOD1, SOFU1, CEL, NHLH1, RESF1, AGXT, NCKAP5L, ITPKA, MEIS3, CDO1, G6PD, NEK8,
ANAPC15, GABARAPL3, HOXC10, SEBOX, HYKK, FLJ45513, RAB11FIP5, RMDN1, KIF19, CRYBA1, SLC9A9, DMD, CLSTN1, DNTTIP2, MDH2, PHLDB1, HOXA5, L2HGDH, LETMD1, LOC131055, CHST14, ARSG, CST7, CNTNAP1, SESN2,
PRKAA1, CCDC93, MRPS18C, OLFML2A, COMMD6, SCYL1, CIZ1, KLHL5, POC1B, NUP210L, FAM216B, COPE, DGUOK, PABPN1L, PRKACA, GRPEL2, LSM12, PKD2L1, COX7C, MIMS2, MEST, ISX, LINC00654, RPL23AP2, BRDT,
MAGEB17, FOSL2, H2AC11, PRB3, AFDN-DT, LHX5, GPR137B, FRG1BP, NSUN5P1, MADCAM1, FMO1, C20orf173, AASDH, CELF1, RIMS1, PC, EPHX2, PITX1, PARP6, ERC1, MTCP1, PCSK7, NXF4, ESYT3, NEIL3,
GTF2B, SNAPC4, LINC00304, IRF2, ATG16L2, COL11A1, COX7A1, KLF1, CDC14A, R3HCC1L, AKR1B15, MYO1A, PLEKHA5, PCID2, ME2, SESTD1, LOC391343, CDK17, PYHIN1, PEG3, CTNNAL1, DCHS2, SHROOM2, RNASEH2C, DHX16,
ADD2, GNAZ, EP400P1, NAA35, NWD1, CCNE1, NBEAL1, PALS1, MFAP3L, PRODH2, LOC643381, LOC646970, RETREG2, AGBL4, LRIG2, SLIRP-OT1, GBA2, ACRBP, SLC30A2, SP2, L1CAM, RAD52, SLC30A10, NKAIN3, PTK7,
SNW1, KLK14, SCLT1, CFAP65, CNOT2, GYG1, CCBE1, NCOA5, MRPS30, IDE, HOXD8, RPS26P50, FAM117A, GADL1, C1orf167, KCTD20, FAM90A12, ACTL10, RIPPLY3, SMYD2, HSD17B6, AGO3, NKAIN4, GMEB1, BCAP31,
PRDM16-DT, RIMBP3C, PHC1P1, ATF7IP, CCDC13, INPP5E, EIF2B4, SCML4, SPATA8, ASPG, NDUFS2, DNAJC7, CDK5R2, IL17RE, LRRC58, NRG3, LRRN4, ARNT, NAE1, NPM1P28, CDK13, LACRT, SLC25A33, RADIL, BRMS1,
GNRH1, FOXJ3, POF1B, RPL15, ANO3, PRDM5, NOXA1, CENPC, RNF34, PTPRE, CHMP1A, CDKAL1, LRP10, FAM135B, BAHCC1, KRTAP27-1, PCSK5, ALG1L6P, DNAH17, RIC8A, LINC00205, DNAJC1, PTGR2, SERPINE2, MIPEP,
NUFIP1, SFPQ, RPL23AP42, OVCH1, MLN, RTL8B, NEO1, PAX2, GOLGA7B, HSPE1, IER5L, HMCES, OGT, JMJD7-PLA2G4B, DMXL2, GABRB3, POU2F3, CHAF1A, SLC22A10, GPC5, KRT10, SNUPN, SHFL, MRPL51, EIF2AK1,
HSD17B1, ACOT6, ACSL6, B4GALT6, MBTPS1, FBXL9P, HACL2, NDUFA13, RBMXL2, CDH5, CITED2, CAPZA2, PPM1K, RIMS4, IPO11, ATAD2B, C1R, EEF2K, SMIM19, COL5A1-AS1, DNASE1L3, ERAS, HUS1B, MYBL2, RPL29,
RSPH6A, POU2F2, C9orf78, CPZ, FBLIM1, LGALS8, MPND, EEF1AKMT2, EVL, GCDH, METRNL, PROX2, FMO6P, KLHDC8A, PRR27, PVR, RAB5IF, C1QTNF8, SLC4A8, LYRM9, ATP12A, HSPB1, POLR2I, PRRC1, APLF,
EIF2B5, CAMKK2, CWF19L2, POLR2H, PAX6, CDX1, RNF43, CCDC102B, PDE7B, PLA2G15, TLE5, PRELP, COX5B, PRR12, MRPL15, SEPTIN12, DRICH1, PPP1R1A, SH2D3C, PDCD7, PIN1P1, SP5, KIF1B, LOC653653, RHBDF2,
RPL21P119, NRIP2, SPATA25, SLC16A11, GCNT4, COMMD8, RPS6KA1, CLOCK, ELAC2, C19orf33, FANCA, CYP26B1, DCC, PHLPP2, SDF2L1, DUX4L7, PBX4, AP1M1, MPP1, STPG4, PXYLP1, PHYH, LAMTOR3, LTBP4, MAP7D1,
ACOD1, CXorf66, FAM162B, FAR2, RPS2P8, LAT2, SH3GLB2, C6orf47, FAM90A11, LOC654342, HCG22, GOLGA6A, SPATA31E3P, MBP, AICDA, ACIN1, NPM2, MRTO4, GABARAPL2, DUSP4, GNAQ, B3GNT1, BAIAP3, IGSF5, CMTM4,
PPP6R2, ATG4B, SETD5, MEPCE, C1orf198, FAM117B, CCDC117, DSC3, MAN1B1, RAB9A, PRPH, PLEKHA7, NQO2, RASSF4, HPS5, PKD1, DVL3, RPL21P93, GABRA2, PANX3, PHF21A, NUTM2F, DHX29, PRPF4, COIL,
CGNL1, AACS, ANKRD36BP2, MDM4, ANKRD24, NT5DC2, AK7, GLB1L2, FCGR1BP, KAT7, CCDC87, PCBD1, H2BW2, EVPL, LINC02870, MED14, ATF1, B4GALNT1, PDPK1, LSMEM1, LINC00865, LOC283914, ENTPD1, ADAM33, FAM215B,
ASH2L, OSGIN2, MIR4453HG, HDGFL1, EBP, B3GNT7, C2, EGLN3, LIME1, PRPF31, MYH13, SLC47A2, MYOZ3, PPFIBP2, ABCF1, DTX3, IYD, RPSAP47, ACHE, NUMBL, KLK8, PPP2R3A, MAN1C1, DCP1B, CSPP1,
NKD1, MLLT3, CARD9, NOP53, DCAF5, FNDC4, PDXK, PAK6, NPTN, CRTC2, COX8C, GPR137C, PRM2, CDSN, MRM2, LIX1, SNRPG, ELK1P1, IDI1, ABCC9, MAGT1, LIG3, MUC2, CKS2, GSTP1,
SH3BP1, SH2B2, MRI1, SMYD4, MEX3A, ETV3L, DPP4, BBX, GCG, NCKAP5, LINC00842, MARF1, HPS6, NOP14, SLC35A2, CD9, CAPRIN1, MEDAG, SPANXN2, EEIG1, AKR1D1, ATXN2L, PRTN3, RPSAP55, ACSL4,
YWHAH-AS1, H2BC14, RAPGEF3, RNF19A, GRAMD1B, ERP44, FREM3, LUC7L3, DAB2, H1-0, CALY, DOCK6, AMOTL1, ARL6, CFAP107, FAM177A1, WASHC2C, SFT2D2, FBRS, SEC31B, CNTNAP2, CYP4B1, LOC643576, SCARF2, PUS7,
EIF3A, RYR2, CYP51A1, PKP1, CTAG1B, FOSB, ABCD1, CTHRC1, LOC442293, CCNQP1, CRTAP, SCPEP1, SDHAP2, KDM8, DTX4, B3GAT2, ADAMTS7, PMS1, CCDC116, DAPP1, LOC647145, GPSM3, HROB, PGBD5, HPGD,
CHRD, DLGAP1, LRRC66, SKOR1, NKX2-2, SERPINA1, NAA10, C8orf82, EYA3, NPM3, LRRK2, NUDT13, CPNE2, LIMD2, HACD2, CST9, PAQR8, KDM7A, GARRE1, ARMC10, KATNAL2, GPER1, SMNDC1, RBM4, ANXA2,
MGARP, CARNMT1, DEDD, SFXN2, ATP5MC1, RCCD1, FAM99B, HSF5, FMC1-LUC7L2, ANKRD36C, C9orf50, CHMP1B, ESPNL, ANXA8L1, DNAJC11, RPL27P8, SHOC2, EDDM3B, CCDC107, FAM90A13, NFE2L1, CUEDC2, RAB7B, SOX15, RANBP2,
IP6K1, SLC7A4, RPS18P9, DIO2, C3orf80, PRR23A, GFI1B, AVP, PARPBP, ATXN3, RIIAD1, RIPPLY1, NXPE3, SNRNP48, CATSPERB, GLI4, GRB14, LOC151174, LIN7B, AKAP8, CACNB1, ROM1, BEX4, ERCC2, ARMCX5,
MBD2, ASXL2, LOC642677, GMNC, LOC439994, H3C1, POGK, GET4, PTF1A, CYP4F12, GKAP1, COLEC11, ADAD2, ERCC5, LYRM2, NDST1, LOC400927, DNAJB12, KANK4, PHF7, HDC, MX1, EID1, CEBPE, LOC401357,
MLF1, SLIRP, DMRT3, PTGIS, SMYD1, PTMS, CD74, COA8, MEX3D, AP1AR, APBA1, DISP3, CPSF7, POM121L12, PSKH1, ARC, CA8, TEX55, HS3ST3A1, PDE11A, ALG2, GALNT16, SGK2, EXOSC9, SERPINA10,
PHF12, RCOR1, RHNO1, ALDH6A1, CCDC78, FTHL18P, CIMAP1B, CYP3A4, DYNC1LI2, HERPUD2, PISD, SNX20, CASP8AP2, CMTM2, ATOSB, CCDC80, DMAP1, SGO2, CCNB3, KLF11, KAT2B, MRPS17, DCUN1D1, NSMCE4A, ATP1B2,
SHLD1, MCCC1, CCDC6, CAPZA1, TMEM266, MYORG, PAXIP1, AKR1A1, LSS, RANBP9, SCAI, CDON, ANKAR, CLNS1A, MAST2, KLHL33, PIWIL2, ATP11C, CXXC5, ALDH1B1, RPL21P76, PLIN3, MFSD12, FAM217A, NOTCH2NLA,
SLITRK4, MAGIX, PICALM, ANGEL2, MMS22L, FHL5, ADGB, FEN1, SNAI3, FAM89A, HIPK4, PDK1, MXD3, RBMY1A1, SFI1, IGBP1C, BORA, MAP3K21, LOC390998, LCN2, CCNE2, ATP6V1B2, HOXB13, FLACC1, PPP1R13B,
PRAMEF5, SCO2, PCYT1A, KDM3A, MAP10, LOC388813, LOC651714, SMN2, NR2E3, RPP38-DT, H4C16, NCR1, KHDC4, MAP3K19, LOC389895, H2AC1, SLC38A2, HMGN1, PPP4R2, PFN2, EQTN, FAM185A, PLA2G4E, CEBPZ, SERPINA4,
CFAP300, HOXD3, NFYA, LINC00879, SDR9C7, MORF4L1, GFAP, NKX1-1, DPY30, ARID1A, REPS1, SLC35D2, NPAS2, PGBD4, BLOC1S4, DPH5, CEACAM20, SLC25A25, SLC12A4, LOC645321, COL14A1, NARS2, EEF1A1P11, HAX1, GSN-AS1,
CCDC197, ERCC4, B4GALNT3, MIS18BP1, ABO, APH1B, CALR, CHN1, SOX9, ABCC2, NUP93, LINC01560, LOC401002, PRAM1, CACNA1B, PDIA2, KCP, ANKMY1, SNX29P1, POLR3GL, SLC66A3, SIL1, ARID3B, HNRNPA1P8, ARL14,
PSPC1P1, KDM4E, SPATS2, SAYSD1, SEPTIN9, SLU7, CCT6A, C6orf120, EPS8L1, PYCR2, CES1P1, PSMA6, POP4, C18orf63, HOXC6, LPCAT1, SIX1, DNAAF4, C12orf43, HECW2, CLEC4M, PHACTR4, MCRS1, LINC01122, RSF1,
CEP135, SLC25A46, NCBP1, BICC1, PAXBP1, DUX4L11, MAX, NONO, DMAC2, SBF1, RHOC, NDUFA8, CFAP57, ITGA4, ABCC12, MTERF4, PAFAH1B1, FOXJ1, ERVMER61-1, CHD1, CASD1, NKX3-2, ETHE1, COL9A3, PNPT1,
H1-7, EIF1, FRY, IBA57, FNDC11, LOC644852, IL38, EIF4EBP1, MMP25, NOS3, AKT1S1, LPIN1, LINC00710, MRPL10, MFNG, FMO9P, MYO7B, LGALS9, PACRGL, FRMD4A, FAM222B, RBM26, CCNF, FLJ45721, ALPK2,
CLCF1, HMGN2, GNRH2, GALNTL6, DARS2, P2RX6, FAM90A18, FAM13A, ALDH3A1, ALDH1L1, ASTE1, PLD1, SCMH1, GSE1, AVL9, SAR1B, CATSPERD, PNRC1, PUS10, ODAD3, IL27, LAIR2, RNASEH2A, NDUFS1, LAMTOR2,
LINC01192, ACAP2, CCDC24, RPL35A, LOC441488, HRK, CAMTA2, FOXI2, LOC649935, LNPK, GIMAP5, FMO5, LDHAP3, AMBN, PRPS2, OAS3, SLC39A11, CNGA4, KLK1, SLC39A9, KNSTRN, BACH2, FKBP11, AGFG1, GLI3,
MMACHC, FXR2, CICP17, BIK, CCDC158, ANKRD55, PRSS53, NHLRC3, IDH3G, LINC01148, C9orf163, LIFR, BRF1, RAB29, KRT9, L3MBTL2, LINC01168, POLR1B, MPHOSPH6, HMGN4, CCDC142, SCN4B, SOCS1, BDP1, ILRUN,
HMGB3P27, RBMS1, SLC25A47, GPRC5C, ETFRF1, CDKN1A, PHEX, NCAPG, CFAP90, SEZ6L, SDHC, SMARCB1, RPA1, PCK1, ARHGAP17, PTPN13, PSG7, MAP3K9, FAM89B, HDAC3, LILRB4, ZNG1B, AADACL4, ALG12, CHAF1B,
CCDC17, GYPA, PLIN1, RIPK3, ENTHD1, SEPTIN7P3, NDUFS7, ACTR5, AKR1B1, CAND2, MSH3, SMYD5, SRARP, GADD45G, PSD3, VPS50, RFC1, RDH5, CLN5, MCCD1, CCDC89, RALGPS2, RPL26P30, CD96, DENND6B,
MBOAT2, GLYATL3, RPL21, RARG, C17orf107, LRRC8A, NDUFB1, HDHD3, CIMIP5, COL6A2, PRSS54, AMELY, NLRP6, TEDC2, SAR1A, COX19, KDM4B, PRR13P5, REM2, FUCA1, QKI, RASGRP2, POT1, ATOH1, MIR3976HG,
IARS2P1, GPR108, AFG3L1P, FOXR2, MUCL1, BAG1, CRX, OSGEPL1, PTGES2, BTBD8, DEPDC1, ADRM1, INAVA, LOC440982, RNF6, NAPSA, DUSP5, KRT26, GALNT9, GTF2H2B, CTSL, NAA38, AIF1L, AUTS2, PRB2,
ILDR1, BMS1P9, POGLUT2, AUH, CYP3A7, ERCC6L, PTPA, MAN2B2, LRRC25, HP, CLEC7A, OGFOD3, HDAC4, LINC02694, MACC1, GOLGA8N, GMPPA, LYRM7, MAP3K10, OMA1, DEPDC4, MIR924HG, SCARA3, HILPDA, CEP83,
FAS, IKBIP, GPN2, MASTL, ENTPD8, CLP1, ADPGK, EZH1, HEXD, SLC13A1, ADAP1, CAPN2, ARGLU1, PDZD2, ERO1A, MINDY4B, GLOD4, C2orf69, SERPINA3, DTNB, SMG5, RHOA, MTX1, DNPH1, BMS1P1,
HPDL, HSD11B1, SLITRK5, FBXO11, HYCC2, SLC25A6, CCER2, RTN3, ANGPTL8, DELEC1, GPC2, RER1, PLEKHG5, VCF2, BRIX1, CACNA1E, DSE, DPP9, DDX28, KRT19, ODAPH, IL2RG, AMOT, POU3F3, CYP2A7,
KCNQ3, CFAP276, SFMBT2, ATP2B3, ACSM2A, IGKV1OR10-1, INO80D, MUCL3, CHCHD4, MDP1, FMO3, MCHR1, ASS1, PCDH20, SDR16C6P, LOC648761, PGA3, OCLM, SPATA21, SEC24C, DPY19L1, SOWAHC, ETFB, FAM199X, CCDC40,
EMSY, MRPS14, MGAT3, PRKAB2, SLC4A2, BTBD7, MZB1, PLD3, EVA1B, OTUD1, AK4, GSK3A, MPL, PMCHL1, DIAPH3, EID2B, REXO2, LARS2, SLC2A8, LOC93463, RPS6KB2, HP1BP3, FAM20C, ARHGAP27, SLC2A11,
HHCM, CIMAP2, C1orf53, FAM99A, RTN4RL2, MBLAC1, NOMO1, KCNA1, PIGA, SGSH, LOC653541, PAEP, CYB5B, FLCN, KDM2A, EML4, NDUFB7, LGI3, SNTG2, GP1BA, FBN3, PFN1, FGFR3, NFRKB, CTDP1,
KCNQ1, DENND4B, CADM2, MSX1, CRNDE, MPP7, COPB1, CENPI, KY, MUTYH, FAM220A, CCDC90B, AGBL3, SKP1, FAM78A, LOC642204, LOC645485, IPO9, MCM6, OSMR, FBXO33, GRAP, LNX2, LOC644265, NXPH2,
OCIAD1, EIF1B, MICOS13, PRPF8, MORC3, MAGED2, C1orf50, ECSCR, RAI2, LRRC1, ARHGEF26, CEP72, ASAH2, FAM217B, AP3D1, PHLDB3, BEND5, MAK16, BLOC1S2, NUAK2, RASL12, NUP188, MPC1, LOC102725135, PIAS3,
RBM48, PRDM16, GPX7, AJM1, POTEG, IL22RA1, C13orf42, SLC8A1, FAM13B, NOP58, LOC644090, ATP6AP2, PCNX2, ATP5MJ, MSH5, CYB5R3, NUMA1, PTK2, CCNA2, RPL15P3, CCDC9B, NFU1, FBXO46, PABPC1, PTPRQ,
CPED1, NR1H4, NR2C2, SMARCC2, LMBRD1, LOC145837, NXPH3, CFAP184, C11orf96, OXCT2, DLX6, DIP2C, ISM1, CDH13, GNL2, MZT2B, IRF4, BCAR3, IMMT, RASSF9, CDIPTOSP, KIDINS220, FBXO34, LOC102724334, MANEAL,
KAAG1, AHCTF1, DBF4, DPEP1, NTPCR, RNF130, POLN, GBX2, PTCRA, RIPOR3, FOXP1, SNX22, DCAF12, LOC392364, ABCC13, SART3, GAPT, AQP11, IL33R, SLC25A51, PRR13, PLAGL1, IRF2BP1, PEX11B, PPIL4,
ASH1L, GALE, OSGIN1, GAPDH, LCN10, IMPG1, PPP6R1, CAMSAP3, HSD3B7, CYP4F22, REXO1L3P, SAMD15, MFHAS1, DOCK8, NREP, SET, HIC1, LOC644215, CASKIN2, EZHIP, ALDH7A1, SNIP1, PITPNM2, LOC388572, CLEC16A,
LMNB2, CPT2, MSRA, SPATA22, GLIS3-AS1, GOSR2, MED1, AMTN, LOC440895, FBLN1, DMRTC2, NAP1L5, PSMB5, IKZF5, FBXO16, FBXO36, DES, DFFB, PRAMEF20, SALL1, ABI2, LOC643520, CLK3, PEX12, GPX5,
GRHL2, NKX1-2, SMN1, SPANXN3, FOXP3, RBM11, INTS15, BOD1, BCL7A, CCDC66, COMMD2, HIC2, RPL21P20, NAALAD2, CNKSR2, PBX3, DPH1, NOM1, SLC4A7, SCRN1, GTF3A, HNF4A, DCLRE1B, PDK2, LRRC17,
ARHGAP35, RYK, CAPN10, AKIRIN2, PIK3C3, GNAO1, NRG1, CCM2L, CENPB, KERA, PARVB, D2HGDH, CRYGN, PKIA, FHL2, ISLR2, A3GALT2, DDX42, HBS1L, LRRFIP2, METAP1D, PSG1, RUFY1, PRAMEF2, C16orf90,
FUT4, NCAM1, APLN, HRC, PIERCE1, RNF157, ZNG1F, LOC728660, SF1, LOC441511, FAM8A1, ERGIC3, KRT13, SPAG4, PGC, MCOLN1, OTOG, MMGT1, NKAPP1, POU5F1, FUT8, PTAR1, FOXI1, IL21, ETNK1,
PGAP1, RRS1, COA1, BCRP2, DTL, RNF214, POTEJ, DDX47, LIAS, MAML2, ATP5F1A, DNMT3A, DCBLD2, DXO, AP3S2, RPL39, DDN, H2BC10, CHRAC1, MCOLN2, PROSER1, RBPJL, RNF224, DBR1, RPS14P10,
NFKBIB, MICAL3, SERPINF2, CYP2B6, APBB2, CALHM6, B3GNT6, HAT1, FUT6, CPNE5, KRT73, LINC01599, DDX46, NWD2, CFAP97, FAM153CP, PRM3, LOC642366, GRPEL1, BCORL1, OTUD7B, HEATR6, FHL1, CHEK2, H1-10,
LINC03033, AMMECR1L, PCED1A, DPF2, LOC643888, DBX1, CNOT10, NDFIP2, PIGK, SHISA8, DCAF11, AKAP10, GM2A, ATG9A, ARHGEF17, ANKRD9, PNMA1, PLBD2, PTPRH, NCOA6, LY6G5C, EIF2AK3, PRXL2C, SASH3, GOLGA2,
FCRL2, BTF3, PPP1R3D, MCM3AP, MYBBP1A, CXCL16, SLC9A5, RPL27, MAGI2, GORASP2, HLA-DQA1, H2AJ, ANAPC10, FREM1, ATMIN, APOBEC3C, SPATA31D1, RTN2, LOC441601, MRGPRG-AS1, LONP2, MBD6, PABPC5, LARP1BP1, ARK2C,
MTX3, CMPK1, HELLS, NXPH4, ITSN1, GPATCH11, RBM18, MS4A10, C10orf53, KCNIP4, CCDC127, POU4F2, METTL21C, PROP1, AKAP13, HDGFL3, SIX3, RPL5, LPCAT3, ERLEC1, CDK11A, RPL12, MLLT6, AADAT, TEX47,
KHDRBS2, HHIPL2, RPS13, BEND4, ARAP1, MYL7, HMGCLL1, MBTPS2, DLEU1, LAGE3, SEC23B, HCRT, HOPX, HS3ST3B1, CATSPERT, CENPW, RAB22A, FUCA2, BCLAF1, CYP24A1, NPAT, ATP1A3, LOC648934, MACROD2, HGS,
SLC52A1, GDPD2, NANOGNB, SCAF11, MXRA8, H3-3A, CT55, ABCC11, MMS19, KANSL1L, NAV3, EPM2A, NDUFB3, ITIH1, BDH1, KDM6B, DR1, NACA3P, SNRPD2, DISP2, LIN37, NAA80, PTPRB, LMF1, C22orf15,
MRPL22, CYLD, F11R, ATP10D, CD19, KDM6A, NFAT5, PPFIA2, KISS1, FAM153B, LOC646268, PSMD5, BMAL2, C15orf61, SKI, FAM3A, GPC3, CEACAM7, GNLY, MYRF, ARF4, RAD18, FAM110C, PUM3, TRIR,
ARHGAP9, RBFOX2, FAM90A25P, SCAND2P, OBSCN-AS1, DOCK8-AS1, PRR16, ZFTRAF1, CGAS, COMMD5, KRT27, NDUFS3, GPC4, MGST3, MOSPD1, PHLDA3, KRTAP5-9, SLC8A3, FUNDC2, GMDS, PITPNM1, HTN1, DACH2, SNCAIP, FAM90A3,
LTBP2, HSF1, PRR25, CYP1A1, LMBR1, MRPS23, RUNX2, BCLAF3, PAOX, LAMA3, PADI2, MED16, MBNL1, LOC391742, MCM8, CIRBP-AS1, CYBC1, FCRL1, CHAMP1, SPATA3, SORBS2, NEDD9, CDKN2A, LIG4, ACTR3BP5,
RPP25L, SLMAP, LOC255187, CP, DLX4, GTF2H3, MORF4L2, CYP27A1, ALG14, PAPOLB, RSPH9, ANGPT2, PIAS4, LRP1, PDX1, ASB1, PTCD3, RXRA, CIMIP2C, SPAG7, CENPM, IGF2-AS, GSG1L, DECR2, NEDD4,
LGR6, FHAD1, CNOT4, FLJ45872, NFATC4, RBBP8, BTNL3, LOC401410, LYPD8, ARL6IP1, HAO1, POLR1G, ABHD6, SERPINH1, INHBE, SPATA31J1, H2AC20, SPACDR, ASCL2, HMOX2, LINC03124, XTBD1, RASAL3, PSME3, PRR4,
CSTL1, SLC6A10PB, EYA1, SPCS2P4, NNT, REV1, RPS26P15, FNDC3A, PDIA3, LINC00607, REXO6P, LOC643072, MYH15, KRT76, PKN2, APOB, PRRX1, MAN2A1, FUT5, MST1R, SERP2, CELF4, MRPL37, NUS1, SMCR8,
CD34, FUT2, LAPTM5, CREB3L1, EFCAB3, AKNAD1, ELP2, INHBB, CFAP20, ACSS1, GRIP1, LOC646471, PARP14, ATRX, RPAP1, HLA-DOB, PGBDF, L3MBTL4, H3-5, C21orf58, FBXO9, CEP15, PODXL, FDPS, PIPOX,
RDH14, SELENOW, RPL10P9, RNF150, CT83, LOC441259, ERP29, H1-4, PCSK4, CH25H, LKAAEAR1, BGN, SAP18, RPL32P17, SOX5, FASTK, CNTN6, IRAK4, PRDM14, RPL32P3, MPPE1, HOXA4, KLF6, CERS2, FOXJ2,
CPN2, RTTN, SLC25A21, CD72, CANX, CD300LB, CNTN4, COX18, FKRP, MAGEC3, ABLIM2, SLC27A6, SIGLECL1, RALGAPB, MAB21L3, C5orf22, AATF, NUP98, SACK1F, QRICH1, ACADS, SAP130, CGN, SH3BGRL3, CYB5R1,
HOMER2, ANKRD26P1, KBTBD13, SMC4, CDRT15P2, POM121, ANO10, ARHGAP6, KIF17, HGH1, LOC442382, NR4A3, GALNT14, TEPSIN, FUOM, EPB41L4B, IVD, IL36B, MIXL1, FIBP, HSD11B2, CLEC11A, GATA3-AS1, CCNT2, GMPPB,
CYP2E1, PNKP, CYCS, ARF1, LOC653303, ANKRD33, FGF13, ABHD17AP1, RHBDL2, DALRD3, ATP2A3, SCRT2, PSMA7, LINC01019, KCNAB3, POLR2C, IFI27L1, RGS13, GNG10, CADM1, CIB4, RPS6KL1, RPL13AP22, NDST4, KAZN,
GNB5, DEK, AMER1, PLPP2, LOC441870, MEIS2, AIFM3, EIF4H, HOXD1, NUP85, RTRAF, PRG4, CCNP, PCK2, BTD, ALPP, KAT14, DEMA1, ENDOD1, LINC00471, SDE2, MIR9-3HG, MED13, PRDM13, MYRFL,
DCDC1, SGPP1, DCST2, AKAP14, EMC6, FGFRL1, JOSD1, ATP5PB, DONSON, PIK3C2A, PRH1, SOCS7, CLASRP, CD58, RPS15P9, SH3D19, FLRT1, C1orf56, MISO1, CCDC28A, N4BP2L1, LYSMD2, ADGRV1, GXYLT1P2, JPT1,
SAA3P, MTSS1, CKS1B, MTFP1, RPL39P21, EPHX3, SIM2, POLR2MP1, RHOT1, GRK1, MGAT2, PDE4A, ANKRD13B, PRDM15, BCL7C, NRXN2, HPD, RFTN1, NLGN4Y, DNAH7, PLEKHH1, KCNG2, DUOX1, PGRMC2, LOC285484
